type Is terminal bouton
Drosophila melanogaster, Gene Ontology annotations

Terminal inflated portion of the axon of a glutamatergic neuron, containing the specialized apparatus necessary for the phasic release neurotransmitters that will induce the contraction of muscle. Type Is terminal boutons are smaller than type Ib terminal boutons.

Identifier: GO:0061177
Parent terms: is a type I terminal bouton
Aspect: cellular component
Evidence codes: IBA biological aspect of ancestor; IDA direct assay

Genes annotated directly (7):
- Fak (Focal adhesion kinase): located in, IDA PMID:18925939
- Abp1 (Actin binding protein 1): located in, IDA PMID:24841972
- ric8a (ric8a): located in, IDA PMID:25074811
- Alk (Anaplastic lymphoma kinase): located in, IDA PMID:22949158
- jeb (jelly belly): located in, IDA PMID:22949158
- Csp (Cysteine string protein): is active in, IBA | located in, IDA PMID:22949158
- pum (pumilio): is active in, IDA PMID:15541314
